PAX3 (paired box 3)
Homo sapiens, ChEA3 tissue library, pancreas

Content: genes co-expressed with the factor in samples of this tissue

Co-expressed genes (300):
SEMA5B, GSX2, SLC6A5, CRB2, POU3F2, POU3F3, NCAN, POU3F4, UNCX, CNTN2, RFX4, NEUROD4, HES5, LBX1, CAMKV, SOX1, HOXD4, SOX3, DPYSL5, HOXD3, CELSR2, DBX1, VANGL2, FAM181A, RP11-325K19.6,
FGFBP3, SDK2, RP11-216N14.5, SCRT2, CNTFR, OR5M3, SLIT1, STMN4, NEUROG1, RHBDL3, AC009336.19, PHF21B, LRRC4B, TFAP2B, MPPED1, NHLH1, CDKN1C, SALL1, MEGF10, MSI1, NEFL, TLX3, OTP, RP11-815I9.3, WSB1,
SPSB4, TUBB2B, PRDM13, HOXD1, PCDH19, PTPRS, CECR2, NDNF, GFRA3, MEX3B, FAR2P1, ARK2C, FAM131B, P2RX3, IGDCC3, RCOR2, ROBO3, BRSK1, PTCH1, CARTPT, FNDC5, GPR50, ADGRB2, C2CD4C, NHLH2,
ZIC1, RP11-179G8.1, DCX, TTYH1, BHLHE23, TBC1D26, MAGED4, FOXB1, NELL2, ZFHX4, LCN9, RP11-580J4.1, LHX5, GREB1, GPC2, LLGL1, GFRA1, AUTS2, RPRM, SOX2, FAM171A2, RP11-546B8.6, PTPRZ1, HIF3A, NOVA2,
CABP2, LRCH2, NRXN3, ZMYM3, STOX2, ZIC3, SP8, OR8X1P, SRGAP3, DNM1P50, CASKIN1, NEUROG2, SYN3, FOXN4, B3GAT1, APC2, BOC, MARCKS, HOXC4, SRRM4, PPP2R3B, CBARP, SOX11, AC138647.1, CCDC136,
DOT1L, RP11-552E4.2, ELFN1, MYCN, HES6, TLCD3B, NES, GPM6B, NRARP, KCNH8, SETD5, ADCYAP1R1, PAX7, IGDCC4, TMEM190, BTG2, TRAV28, TMEM132E, IGF2, RRP7BP, DCC, BRSK2, EVX1, GAREM2, EGR1,
GRIK3, EVX2, DENND2A, CHRNA4, PPP6R2P1, TMEM178A, GALNT16, CADM3, CSN1S1, PBXIP1, KLF2P1, GTF2IP1, NPW, NPAS4, IER2, POU4F1, PNMA3, JPH4, RP11-344E13.1, ACVR2B, GNAT1, HOXA4, FTCD, ILDR2, CCDC177,
CRABP1, NMNAT1P5, RBM20, FAR2P4, SHD, CACNA1I, NINL, KHDC3L, CACNG7, CLCNKB, MEIS3, CPZ, ARX, PLEKHG4B, HES4, GPR173, EFS, NUTM2F, HAPLN2, CARMIL3, KIF26A, ARID3A, EPHA3, KDM6B, ARL10,
ZNF445, PRKCG, PRRT2, WDR86, KCNH6, C2orf69P3, TMTC1, RYR1, RGS8, FAM90A14, GOLGA6L9, GOLGA6L4, FGF11, SSUH2, LRRN1, MAST1, SLC5A12, SPPL2C, CXXC4, UBR4, PPFIA4, RP11-656G20.1, PROC, BCAM, GRIPAP1,
NKX1-1, ACTN3, LONRF2P2, SSPOP, UNC13B, CHAT, HS6ST2, KCNT2, PTPRD, PLD3, RND2, LY6H, ITIH1, KLHDC8B, IFNA17, CELSR3, ATP1A3, NLGN2, NOTCH1, NACAD, JPH3, HS3ST4, SOX14, IRF2BPL, ZIC4,
FAT4, SKOR1, MTND5P3, GSTM2, SHANK1, USP9X, MYCL, RGPD5, HOXC5, TBC1D28, UROC1, PIK3C2B, TXNIP, SUGP2, NRXN2, RP11-433A19.2, FRMPD2, SORCS2, GRID2, TTLL10, BEND4, CHRNA7, STX1B, SBK1, EMID1,
RP4-669L17.8, P3H1, FLRT1, GTF2I, F7, DRAXINP1, KATNBL1P5, FAM231B, EGR3, CLN8, HIC2, RP11-301G19.2, YPEL4, SORCS3, FIGNL2, GNG3, IFT140, PABPC1L2B, PURG, NR4A1, SLC29A4P2, WNT6, PI4KAP2, NTRK3, ZNF423
